Organism: Mus musculus (genes given as human orthologs)
Source: Harmonizome dataset MPO Gene-Phenotype Associations
Set type: phenotype
Association: gene-phenotype associations from phenotyping studies of knockout mice
Measurement: association by various assays depending on phenotype

Genes (24):
AHR, AKAP9, AR, BCL2L2, BCO2, BGLAP, CDKN1A, FKBP4, FSHR, GHR, GPRC6A, KISS1R, LEP, LHCGR, MARK2, NR5A2, PLAG1, PRL, PSAP, PTH2, STX2, VGF, VIP, WHRN

Gene set: decreased seminal vesicle weight
reduction in the weight of one or both of the two folded, sac shaped, glands that is a diverticulum of the ductus deferens (Mammalian Phenotype Ontology, MP_0004910)
Link: http://www.informatics.jax.org/searches/Phat.cgi?id=MP:0004910
